# SP1 (Sp1 transcription factor)

Organism: Homo sapiens
Source: ChEA3 tissue library, circulatory
Content: genes co-expressed with the factor in samples of this tissue

Co-expressed genes (300):
ZNF678 AFF1 UBXN7 MLLT10 PUM2 CLASP1 RABGAP1 DDX17 TJP1 MED13L TAF1 POGZ LRRC37A16P KMT2A SLF2 ZNF510 ATF7IP MBTD1 BAZ2B ZBTB44 BPTF SMARCA2 FCHO2 NCOR1 ZBTB26
NCBP3 LRIG2 FOXN3 ZNF318 CDK19 ZC3H11A PCMTD2 PIAS1 ZNF280D ZKSCAN8 ICE2 NFIB NR2C2 ARID2 CREB1 UBN2 AGO4 USF3 MARF1 BMPR2 ELK4 TASOR NFAT5 EPB41L4A CPLANE1
SMAD4 ARHGEF6 RBL2 RNF169 ABLIM1 PHIP ARPIN TRIM33 ARHGEF12 RBM33 CASD1 EIF4EBP2 ZMYM2 GAB1 DDX6 POU2F1 RC3H2 TBC1D5 PCM1 KLF12 LATS1 RCOR3 PDS5B AKT3 ANKRD26
GPBP1L1 MRTFB ZNF619 YTHDC2 MAPK8 RFX3 PPP4R3B ARID1B NSD3 SOS1 NFIA CLASP2 PJA2 ZKSCAN1 ZNF704 GAB3 KAT6B CGGBP1 TTBK2 ATE1 LRRC37A4P RAB11FIP1P1 TIA1 SOX5 IREB2
ZNF75D BLTP1 MYO9A CHD9 VEZF1 CTDSPL2 SETBP1 DENND4C QKI DYRK1A VPS13B PPIP5K2 DENND6A ZNF638 KIAA1143 MBD5 NHLRC2 TRDMT1 NNT LNPEP BICRAL APPL1 ZSCAN30 MTCYBP32 PBX1
C2CD5 USP33 SBF2 TAOK1 DICER1 ZBTB37 WAC SECISBP2L ALMS1 SH3D19 MED13 CAMSAP2 MIPOL1 PCCA LRCH3 KANSL1L ZNF445 FRYL RFX7 ATAD2B KMT2C PHKB GABPA NSD1 ZFP14
ABI2 HMBOX1 ITSN2 ZNF254 CEP57 LRP6 DPY19L4 OPHN1 FBXL3 DCP2 SP3 FNTA TCF4 LCORL RBM12B RP11-147L13.7 ARFGEF1 BKGD FRK INTU NEDD4 GATAD1 CD302 GOLGA8N STRN
MAP3K1 RPAP2 KPNA5 FAM241A KIAA1328 MYO15B EIF4E3 PTAR1 ZNF471 MYORG FBXL4 ZNF780B VPS13C DPP8 KDM3B PCMTD1 PSMD10P1 SOS2 CPSF6 ZNF532 SCAF11 WDR19 MON2 ZNF776 SMAD5
ZNF782 ZNF507 NOPCHAP1 NBEA ZNF235 EFCAB13 SPTLC3 ORC4 NUDT3 DDHD2 SFT2D2 CCSER2 SHPRH ARL5A CCDC144BP SCAI AGO1 ELF2 FAM117B ABCA6 PIKFYVE MEF2A SF3B1 VPS54 KAT6A
CNTLN SPATA6 ATP9B PURA MBNL3 RP11-213G2.3 CCDC144A LIMD1 ZNF264 GTF2I TCF12 EPC2 EYS KLHL24 MATR3 AFDN ZNF37A SMAD9 BLOC1S6 MKLN1 ATRX ZNF33B ZC3H6 KALRN UTY
FOXO1 NPHP3 WDFY3 NIPBL HECTD2 ZNF480 PEX26 FBXO15 GUCY1A1 DISC1 JAK2 SETD5 ZNF148 PGBD2 HELZ DMXL1 NDUFB4P6 PRKAR1A ATP8A1 REV1 KDM6A CTD-2245F17.3 PBRM1 PRR14L PROX1
XRN1 NPEPPS SIN3A ZYG11B FAM228B BRWD3 UTS2B MTND4P32 CCNI CEP192 FAM135A OGT NFX1 CEP68 BMS1P1 USP34 CBR4 ARHGEF9 STOM EFHC1 ZNF84 RAD51D HERC2P9 ZNF107 CLN5
